# thiol S-methyltransferase activity

Organism: Macaca mulatta
Source: Gene Ontology annotations
Aspect: molecular function
Evidence codes: IBA biological aspect of ancestor; IEA electronic annotation

Catalysis of the reaction: S-adenosyl-L-methionine + a thiol = S-adenosyl-L-homocysteine + a thioether.

Genes annotated directly (2):
- TMT1A (thiol methyltransferase 1A): enables, IEA
- TMT1B (thiol methyltransferase 1B): enables, IBA; IEA

Identifier: GO:0018708
Parent terms: is a S-methyltransferase activity; is a S-adenosylmethionine-dependent methyltransferase activity
